NEDD8 activating enzyme activity (GO:0019781)
Homo sapiens, miEAA, GO Annotations indirect mature

microRNAs (4):
hsa-miR-26b-5p, hsa-miR-24-3p, hsa-miR-155-5p, hsa-let-7b-5p
